Gene list: medium spiny neuron
Species: Homo sapiens
Database: Harmonizome dataset TISSUES Text-mining Tissue Protein Expression Evidence Scores
Description: A special type of inhibitory cells representing approximately 90% of the neurons within the corpus striatum of the basal ganglia. They play a key role in initiating and controlling movements of the body, limbs and eyes. (BRENDA Tissue and Enzyme Source Ontology, BTO_0004778)
Set type: tissue
Association: protein-tissue associations from automated text-mining of biomedical literature
Measurement: association by text-mining

Genes (197):
PPP1R1B, PDE10A, DRD2, HTT, DRD1, GRIA1, MAP4K4, GPR88, CNR1, PDYN, STK25, BDNF, GRIN2B, RPL10A, DGKB, PDE2A, TAC1, PVALB, CALB1, ADORA2A, GRIA2, ARPP19, PENK, RGS9, SLK,
CREB1, TH, GRM5, GRM1, DLGAP3, RPS6KA5, TOR1A, CDK5, CNRIP1, ADCY2, DARS1, PPP1R9B, BCL11B, EMX1, XYLB, SNX3, CHRM4, SLC35D3, SLC17A8, PLXND1, SLC17A7, SCRT1, FOS, TMTC1, RRN3,
OPRM1, FOXP2, RIPK4, ZDHHC17, PLA2G12A, DST, RASD2, IFT57, GRIN1, LRRK2, SNPH, CHAT, GAD1, SNX2, KALRN, MSN, MTOR, LMBRD1, MYT1L, GRIN2A, ASIP, GYPE, IL31RA, TNIK, MCHR1,
PPP1R3A, GAD2, BICD1, RGS7BP, ENSA, FAT2, POLE, RHEB, GRIA4, GABRA2, POLM, CDH16, AKAP9, PITX3, CALY, MAP4K2, FOXP1, NLGN3, GCDH, MAPK8, AKAP5, MORF4, CDH8, NPS, RBFOX3,
ADCY8, SHANK1, SEMA3E, MINK1, GABRD, CALB2, B3GALNT1, FOSB, TENT4A, NPAS4, CDSN, TYRO3, LEMD3, RELN, SLC18A2, KCNC1, CAMK2G, EIF2AK3, MAP4K1, CPLX1, SNN, SGCE, GRIK1, HIP1, KCNQ5,
USP5, KCNJ2, CASP6, NAB2, JUN, KRTAP1-3, GSX2, FEZF2, CBLN1, NOG, KRTAP1-1, H3-7, GUSB, PINK1, H3-3A, H3-3B, SLC1A2, KCNA1, TAF1, RAP1GAP, LHX6, NKX2-1, SCG2, KCNAB1, RNASE3,
MGAT4C, PTPA, RDX, NFKBIZ, LSR, CAMK2A, CALM3, CALM2, CALM1, MAOB, KCNA6, OSCAR, TFDP3, ELL, MC4R, GDF6, CHRM1, ILK, KIF3A, KCNQ3, DLX1, MGAM, NPY, SIM1, SYCN,
SNCB, KCNJ4, OTP, SLC17A6, GRM2, SST, EGR1, GRIA3, SLC22A3, NPEPPS, MECP2, SP8, ALAS2, GDA, GALR1, ISL1, RASGRP1, ADCY1, RPS6, SLC1A3, SYN1, MLLT1
